Structure: SMDVL
Species: Caenorhabditis elegans
Database: WormBase anatomy annotations
Description: Ring motor neuron/interneuron, has a posteriorly direct ed process that runs sublaterally
Identifier: WBbt:0004970
Parent terms: is a lateral ganglion left neuron; is a SMD

Genes expressed here (62):
- acc-1 (Acetylcholine-gated chloride channel subunit acc-1;Ligand-gated ion channel 50): WBPaper00049020 | enriched, WBPaper00061340; WBPaper00065841
- acc-2 (Acetylcholine-gated chloride channel subunit acc-2): uncertain, WBPaper00060815
- ace-3 (Carboxylic ester hydrolase): WBPaper00049020
- ace-4 (Carboxylic ester hydrolase): WBPaper00049020
- acr-15 (Acetylcholine receptor subunit alpha-type acr-15): WBPaper00028761
- acr-16 (Acetylcholine receptor subunit alpha-type acr-16): WBPaper00028761
- add-1 (Adducin-related protein 1;Class II aldolase/adducin N-terminal domain-containing protein): WBPaper00040733
- casy-1 (Calsyntenin C-terminal domain-containing protein;Secreted calsyntenin-1): WBPaper00032995 | enriched, WBPaper00061340
- ceh-24 (Homeobox protein ceh-24): WBPaper00003015; WBPaper00052967; WBPaper00060815
- ceh-30 (Homeobox protein ceh-30): WBPaper00060123 | enriched, WBPaper00061340
- ceh-44 (Homeobox protein cut-like ceh-44): WBPaper00060123 | enriched, WBPaper00061340
- cho-1 (High-affinity choline transporter 1): WBPaper00049020; WBPaper00060815 | enriched, WBPaper00061340; WBPaper00065841
- ckr-1 (G-protein coupled receptors family 1 profile domain-containing protein): WBPaper00062141; WBPaper00062494 | enriched, WBPaper00065841
- dma-1 (LRRCT domain-containing protein): uncertain, WBPaper00040470
- egl-4 (cGMP-dependent protein kinase;cGMP-dependent protein kinase egl-4): WBPaper00005621; WBPaper00005774
- exc-7 (RRM domain-containing protein): WBPaper00058767
- flp-22 (SPSAKWMRF-amide 3): WBPaper00024197 | enriched, WBPaper00061340; WBPaper00065841
- flp-7 (TPMQRSSMVRF-amide 2): WBPaper00060815 | enriched, WBPaper00065841 | uncertain, WBPaper00024197
- gab-1 (Gamma-aminobutyric acid receptor subunit beta): WBPaper00050266 | enriched, WBPaper00065841
- gbb-1 (G-protein coupled receptors family 3 profile domain-containing protein;Gamma-aminobutyric acid type B receptor subunit 1): WBPaper00049561
- glc-3 (Ig-like domain-containing protein): WBPaper00060815 | enriched, WBPaper00065841
- glr-1 (Glutamate receptor 1): WBPaper00004567; WBPaper00002308; WBPaper00002309; 2 more | enriched, WBPaper00061340; WBPaper00065841
- glr-4 (GLutamate Receptor family (AMPA)): WBPaper00004567; WBPaper00060815 | enriched, WBPaper00065841
- glr-5 (GLutamate Receptor family (AMPA)): WBPaper00004567 | enriched, WBPaper00061340; WBPaper00065841
- goa-1 (Guanine nucleotide-binding protein G(o) subunit alpha): WBPaper00002141
- grk-2 (G protein-coupled receptor kinase 2): WBPaper00053144
- hecw-1 (E3 ubiquitin-protein ligase hecw-1): partial, WBPaper00044287
- knl-1 (Outer kinetochore KNL1 complex subunit knl-1): WBPaper00066835
- lad-2 (Ig-like domain-containing protein;Neuroglian): WBPaper00060815 | enriched, WBPaper00061340; WBPaper00065841
- lgc-37 (Ligand-Gated ion Channel): WBPaper00050266 | enriched, WBPaper00065841
- lgc-38 (Gamma-aminobutyric acid receptor subunit beta): WBPaper00050266
- lgc-51 (Ligand-Gated ion Channel): WBPaper00061787
- lgc-52 (Ligand-gated ion channel 50): WBPaper00061787 | enriched, WBPaper00061340; WBPaper00065841
- lgc-55 (Ligand-Gated ion Channel): WBPaper00033406
- lgc-57 (Glycine receptor subunit beta-type 4): WBPaper00015370; WBPaper00060815
- lgc-58 (Ligand-Gated ion Channel): WBPaper00015370 | enriched, WBPaper00065841
- lim-4 (LIM/homeobox protein lim-4): WBPaper00060123 | enriched, WBPaper00061340
- lin-41 (Protein lin-41): WBPaper00061922
- mab-3 (Protein male abnormal 3): WBPaper00055982
- msi-1 (RNA-binding protein Musashi homolog 1): WBPaper00045009
- ndc-80 (Kinetochore protein ndc-80): WBPaper00066835
- ntr-2 (Nematocin receptor 2): WBPaper00041684 | enriched, WBPaper00065841
- odr-2 (Homolog of Odr-2 (Two);Protein quiver;Protein sleepless): WBPaper00004498 | enriched, WBPaper00061340; WBPaper00065841
- oig-1 (Immunoglobulin domain-containing protein oig-1): enriched, WBPaper00065841 | uncertain, WBPaper00060815
- pxf-1 (Rap guanine nucleotide exchange factor;Rap guanine nucleotide exchange factor 2): WBPaper00024891 | enriched, WBPaper00061340
- rig-1 (neuRonal IGCAM): WBPaper00033047
- rig-5 (Ig-like domain-containing protein): WBPaper00033047
- rig-6 (Contactin rig-6): WBPaper00033047
- sax-3 (Protein sax-3): WBPaper00002997; WBPaper00060815 | enriched, WBPaper00061340
- srx-3 (7TM GPCR serpentine receptor class x (Srx) domain-containing protein): WBPaper00053510
- trp-1 (Transient receptor ion channel domain-containing protein;Transient-receptor-potential-like protein): WBPaper00054679 | enriched, WBPaper00065841
- trp-2 (Transient receptor ion channel domain-containing protein): WBPaper00054679 | enriched, WBPaper00065841
- unc-17 (Vesicular acetylcholine transporter unc-17): WBPaper00049020 | enriched, WBPaper00061340; WBPaper00065841
- unc-29 (Acetylcholine receptor subunit beta-type unc-29): uncertain, WBPaper00042229
- unc-42 (Homeobox protein unc-42): WBPaper00049020; WBPaper00060123; WBPaper00060815; 1 more | enriched, WBPaper00061340; WBPaper00065841
- unc-47 (Vesicular GABA transporter): WBPaper00050266
- unc-7 (Innexin;Innexin unc-7): WBPaper00034741 | enriched, WBPaper00061340
- unc-9 (Innexin;Innexin unc-9): WBPaper00034741 | enriched, WBPaper00061340
- vab-8 (Kinesin-like protein vab-8): WBPaper00003058
- wrk-1 (Ig-like domain-containing protein): WBPaper00028566; WBPaper00033047 | enriched, WBPaper00061340
- zag-1 (Zinc finger E-box-binding homeobox protein zag-1): WBPaper00055360; WBPaper00060123
- zfh-2 (Zinc Finger and Homeobox;Zinc finger homeobox protein 4;Zinc finger protein): WBPaper00060123 | enriched, WBPaper00061340; WBPaper00065841

Genes expressed here: WBPaper00060123 (12):
- ceh-100 (Homeobox domain-containing protein)
- ceh-21 (Homeobox protein ceh-21)
- ceh-32 (Homeobox protein ceh-32)
- ceh-38 (Homeobox protein ceh-38;One cut domain family member)
- ceh-39 (Homeobox protein ceh-39)
- ceh-41 (Homeobox domain-containing protein)
- ceh-48 (One cut domain family member)
- ceh-58 (Homeobox domain-containing protein)
- ceh-74 (Homeobox domain-containing protein)
- ceh-82 (Homeobox domain-containing protein)
- ceh-88 (Homeobox domain-containing protein)
- ceh-89 (Homeodomain-only protein)

Genes expressed here: WBPaper00060815 (12):
- srv-32 (G-protein coupled receptors family 1 profile domain-containing protein)
- flp-13 (SPSAVPLIRF-amide)
- srab-20 (Serpentine Receptor, class AB (Class A-like))
- ser-2 (G-protein coupled receptors family 1 profile domain-containing protein;Tyramine receptor Ser-2)
- acr-5 (Acetylcholine receptor subunit alpha-type acr-5)
- pdf-1 (Pigment dispersing factor homolog pdf-1)
- ocr-2 (Ion transport domain-containing protein)
- flp-12 (FMRF-Like Peptide)
- gpa-11 (Guanine nucleotide-binding protein alpha-11 subunit)
- dop-6 (G-protein coupled receptors family 1 profile domain-containing protein)
- unc-8 (Degenerin unc-8)
- C15C8.4 (Alpha-2-macroglobulin RAP C-terminal domain-containing protein)

Genes expressed here: enriched, WBPaper00061340; WBPaper00065841 (54):
acr-2 agr-1 ast-1 B0198.2 C15C8.5 C23H3.9 C31H5.5 C50E3.6 C56G2.4 cdh-1 cutl-26 cwn-2 D1005.6 exp-1 F09B9.5 F22B5.4 F40A3.4 F46C5.4 F47B10.8 F57B1.5 fkh-10 flp-9 gar-2 glb-4 gln-2
gopc-1 hot-9 K01F9.2 lgc-47 lron-13 lron-5 nanp-1 nlp-1 nlp-64 nlp-9 nssp-33 nssp-40 nssp-84 pkc-2 ptrg-1 R12G8.1 sem-4 sng-1 sol-1 stg-1 tsp-7 twk-35 twk-37 twk-43 twk-48
W05E10.2 W05E10.5 Y41D4B.24 Y73B6BL.270

Genes expressed here: enriched, WBPaper00061340 (224):
rgs-6, F32B4.5, dlc-2, cal-4, ric-4, cest-19, mpz-1, ccb-2, ctbp-1, ule-2, mfsd-6, C16D9.6, gnrr-6, glb-18, Y32H12A.7, ape-1, Y54E10BL.3, vhp-1, unc-53, unc-115, nrx-1, F36H9.7, R04E5.7, egl-21, twk-26,
T14B4.8, saeg-1, tbc-18, frm-8, Y5H2B.3, Y38H6A.5, C39F7.1, ins-6, cfz-2, F54E4.3, F59F5.5, F58H1.5, iglr-1, twk-2, Y54G2A.26, pfn-1, ZK973.9, neto-1, ins-17, jkk-1, snn-1, cmd-1, shn-1, apa-2, ercc-1,
Y17G7B.22, dpsm-1, lelo-3, pod-1, glb-27, his-41, dhrr-1, magu-3, spig-12, Y71G12B.18, Y34D9A.8, rabi-1, gcy-28, C01H6.3, K07D4.5, igcm-4, lge-1, crml-1, cysl-1, W02C12.2, atln-2, ncs-2, prmn-1, C17H12.10, gpc-2,
F07H5.7, Y73F8A.5, acr-12, cah-4, ZK673.5, C03A3.1, slc-17.1, ZK721.3, his-37, Y43B11AL.1, marc-4, nmtn-1, ubql-1, snt-1, parg-2, tpan-1, sad-1, sbt-1, sto-4, T02E9.5, ceh-10, fox-1, unc-41, max-1, nssp-1,
cla-1, ben-1, R05C11.4, F55D10.4, ZK265.7, paxt-1, pghm-1, lys-4, ZK863.8, gpr-158, Y97E10C.1, F56F10.2, mxl-3, tbc-7, idpp-6, nlg-1, unc-38, unc-10, F32D8.15, pbo-4, unc-14, dgs-1, F52B10.3, cnnm-3, hmg-11,
acc-4, glb-6, F39B2.3, C33B4.2, nssp-24, W05H12.1, nlp-21, ZC487.1, madf-5, flp-5, F36H1.11, C35C5.10, nlf-1, lin-2, syd-1, F15G9.1, efn-2, C10A4.3, ZK1320.5, ceh-31, ric-19, Y32H12A.6, Y106G6G.4, K10C9.1, stg-2,
frm-3, unc-18, F10E7.9, sup-46, unc-13, mod-1, avr-14, C29H12.6, cank-26, ZK742.6, his-35, ZK849.1, far-1, lgc-46, ZK673.11, F46B6.2, Y57G11C.22, apt-9, dhs-17, syg-1, cmk-1, nssp-60, jnk-1, ssq-1, cest-26,
H01G02.3, F28E10.1, ZK287.1, glb-2, unc-69, rpy-1, slo-2, W10C4.1, bug-1, calf-1, lst-4, ZK131.11, cdh-9, ida-1, B0228.1, madd-4, C14A11.5, unc-24, Y106G6G.2, hil-7, ccdc-149, eat-16, che-12, snpn-1, Y64G10A.7,
F29A7.4, kcnl-1, C04B4.4, lron-3, syg-2, unc-80, msp-76, nrsn-1, unc-1, T10B5.4, ugt-50, pct-1, nca-2, C16E9.2, mab-20, sol-2, tmem-132, acl-11, tag-180, F16B3.3, W08F4.12, rab-19, B0273.115, rab-3

Genes expressed here: enriched, WBPaper00065841 (124):
acr-18, acs-20, B0361.4, C02D5.2, C15C8.7, C17G10.7, C34F6.5, C38C3.6, C50C3.5, C54E4.1, cah-5, cblc-1, cha-1, ckr-2, cpna-1, cpna-5, csp-2, dmsr-2, dmsr-7, dmsr-8, dop-1, elo-8, F08G5.3, F19C6.3, F36D4.4,
F36G3.3, F42G4.5, F46C5.7, F48G7.12, fbxa-125, frpr-14, frpr-9, gbb-2, glb-29, H10D18.6, H35B03.1, him-6, hot-7, hum-8, ilys-4, inx-21, inx-22, K06A4.2, K09E9.4, kcnl-2, kvs-2, kvs-3, lgc-40, lin-18, lron-11,
M02E1.4, maf-1, mgl-1, mgl-2, ncs-5, nep-2, nhr-11, nlp-11, nlp-41, nlp-99, nlr-1, nmur-1, npr-16, npr-21, npr-25, npr-32, npr-40, nssp-11, nssp-15, nssp-19, nssp-64, nssp-82, oig-4, pde-1, prx-1,
pyk-2, qui-1, ser-4, ser-6, shl-1, sru-26, sto-5, sto-6, sul-3, sup-9, T12D8.9, T19C4.10, T19C4.5, T19D7.7, T21C9.11, T25B6.4, tbc-8, tni-1, try-4, tsp-20, ttbk-7, unc-75, upp-1, Y102E9.6, Y18H1A.18,
Y37H9A.2, Y38A10A.2, Y38H8A.1, Y41C4A.17, Y47D3A.34, Y47G6A.25, Y50D4B.2, Y52B11A.4, Y53F4B.12, Y70D2A.5, Y73B3A.17, Y73B3A.2, Y73B6BL.14, Y73B6BL.288, Y76B12C.9, Y9C12A.1, zig-8, ZK1307.7, ZK622.5, ZK792.4, ZK813.4, ZK816.1, zmp-6, zyx-1
